# translation release factor activity, codon nonspecific

Organism: Caenorhabditis elegans
Source: Gene Ontology annotations
Aspect: molecular function
Evidence codes: IBA biological aspect of ancestor

A translation release factor that is not specific to particular codons; binds to guanine nucleotides.

Genes annotated directly (1):
- mrpl-58 (Large ribosomal subunit protein mL62): enables, IBA

Identifier: GO:0016150
Parent terms: is a translation release factor activity
